ion channel regulator activity
Bos taurus, Gene Ontology annotations

Modulates the activity of a channel via direct interaction with it. A channel catalyzes energy-independent facilitated diffusion, mediated by passage of a solute through a transmembrane aqueous pore or channel.

Identifier: GO:0099106
Parent terms: is a channel regulator activity
Child terms with annotated genes: calcium channel regulator activity (31); ion channel inhibitor activity (23); potassium channel regulator activity (30); sodium channel regulator activity (22); chloride channel regulator activity (4)
Aspect: molecular function
Evidence codes: IBA biological aspect of ancestor; IEA electronic annotation

Genes annotated directly (1):
- UNC93A (unc-93 homolog A): enables, IBA

Genes annotated directly: enables, IEA (9):
A0AAA9TJD5, OXSR1, FXYD5, FXYD7, FXYD2, FXYD3, FXYD4, FXYD6, FXYD1

Further genes annotated to more specific terms (83):
- A0AAA9S9T4
- A0AAF6ZA83
- ADRB2 (adrenoceptor beta 2)
- AKAP9 (A-kinase anchoring protein 9)
- AKT1 (AKT serine/threonine kinase 1)
- CABP1 (calcium binding protein 1)
- CABP2 (calcium binding protein 2)
- CABP4 (calcium binding protein 4)
- CABP5 (calcium binding protein 5)
- CACNB3 (calcium voltage-gated channel auxiliary subunit beta 3)
- CACNG1 (calcium voltage-gated channel auxiliary subunit gamma 1)
- CACNG4 (calcium voltage-gated channel auxiliary subunit gamma 4)
- CACNG6 (calcium voltage-gated channel auxiliary subunit gamma 6)
- CACNG7 (calcium voltage-gated channel auxiliary subunit gamma 7)
- CALM2 (calmodulin 2)
- CAV3 (caveolin 3)
- CFTR (CF transmembrane conductance regulator)
- CHRNA7 (cholinergic receptor, nicotinic, alpha 7)
- CLCN2 (chloride voltage-gated channel 2)
- COMMD1 (copper metabolism domain containing 1)
- CSN2 (casein beta)
- DPP6 (dipeptidyl peptidase like 6)
- FGF13 (fibroblast growth factor 13)
- FGF14 (fibroblast growth factor 14)
- FHL1 (four and a half LIM domains 1)
- FKBP1A (FKBP prolyl isomerase 1A)
- FKBP1B (FKBP prolyl isomerase 1B)
- GPLD1 (glycosylphosphatidylinositol specific phospholipase D1)
- GRM2 (glutamate metabotropic receptor 2)
- GRM7 (glutamate metabotropic receptor 7)
- KCNAB1 (potassium voltage-gated channel subfamily A regulatory beta subunit 1)
- KCNAB2 (potassium voltage-gated channel subfamily A regulatory beta subunit 2)
- KCNB1 (potassium voltage-gated channel subfamily B member 1)
- KCNB2 (potassium voltage-gated channel subfamily B member 2)
- KCNG1 (potassium voltage-gated channel modifier subfamily G member 1)
- KCNG3 (potassium voltage-gated channel modifier subfamily G member 3)
- KCNG4 (potassium voltage-gated channel modifier subfamily G member 4)
- KCNIP3 (potassium voltage-gated channel interacting protein 3)
- KCNIP4 (potassium voltage-gated channel interacting protein 4)
- KCNMB1 (potassium calcium-activated channel subfamily M regulatory beta subunit 1)
- KCNMB2 (potassium calcium-activated channel subfamily M regulatory beta subunit 2)
- KCNMB4 (potassium calcium-activated channel subfamily M regulatory beta subunit 4)
- KCNS1 (potassium voltage-gated channel modifier subfamily S member 1)
- KCNS2 (potassium voltage-gated channel modifier subfamily S member 2)
- KCNV1 (potassium voltage-gated channel modifier subfamily V member 1)
- KCNV2 (potassium voltage-gated channel modifier subfamily V member 2)
- LAMP1 (lysosomal associated membrane protein 1)
- LOC783879 (glutathione S-transferase mu 1)
- LRRC26 (leucine rich repeat containing 26)
- LRRC38 (leucine rich repeat containing 38)
- LRRC55 (leucine rich repeat containing 55)
- LYNX1 (Ly6/neurotoxin 1)
- MCUB (mitochondrial calcium uniporter dominant negative subunit beta)
- NEDD4 (NEDD4 E3 ubiquitin protein ligase)
- NEDD4L (NEDD4 like E3 ubiquitin protein ligase)
- NHERF1 (NHERF family PDZ scaffold protein 1)
- P00974
- PACSIN3 (protein kinase C and casein kinase substrate in neurons 3)
- PHPT1 (phosphohistidine phosphatase 1)
- PRKCB (protein kinase C beta)
- PRKG1 (protein kinase cGMP-dependent 1)
- RANGRF (RAN guanine nucleotide release factor)
- RRAD (RRAD, Ras related glycolysis inhibitor and calcium channel regulator)
- SCN1B (sodium voltage-gated channel beta subunit 1)
- SCN2B (sodium voltage-gated channel beta subunit 2)
- SCN3B (sodium voltage-gated channel beta subunit 3)
- SCN4B (sodium voltage-gated channel beta subunit 4)
- SGK3 (serum/glucocorticoid regulated kinase family member 3)
- SLC30A1 (solute carrier family 30 member 1)
- SNTA1 (syntrophin alpha 1)
- STAC (SH3 and cysteine rich domain)
- STAC3 (SH3 and cysteine rich domain 3)
- STIM1 (stromal interaction molecule 1)
- STIM2 (stromal interaction molecule 2)
- STIMATE (STIM activating enhancer)
- STOML3 (stomatin like 3)
- SUMO1 (small ubiquitin like modifier 1)
- TMC7 (transmembrane channel like 7)
- TMEM168 (transmembrane protein 168)
- TMPRSS3 (transmembrane serine protease 3)
- TNNI3 (troponin I3, cardiac type)
- WNK4 (WNK lysine deficient protein kinase 4)
- YWHAH (tyrosine 3-monooxygenase/tryptophan 5-monooxygenase activation protein eta)
